HES1 (hes family bHLH transcription factor 1)
Homo sapiens, ChEA3 tissue library, muscle

Content: genes co-expressed with the factor in samples of this tissue

Co-expressed genes (300):
AHSP, HPGDS, TUBA5P, AC104389.1, SCUBE2, ABCB5, ZNF628, NPM1P14, SETP5, CTD-3105H18.16, HES7, LNP1, TRO, PMS2P7, H2BC6, UBAP2, WRAP53, RP11-54D18.2, CTD-2554C21.1, CLDND2, CCAR1, NEK8, SNHG33, DBP, CPA5,
H2BC7, DLX6, SFTPA1, WBP1, AC003002.4, RBMX, U91328.2, ZBED8, RP11-701H24.9, SPAG6, SEPTIN7P9, DKC1, RTL1, VSIG8, GYPB, HOXA10-HOXA9, ZIC4, C19orf44, H3C6, FCGR2A, AC003002.6, MRPL55, RANBP1, C12orf57, C2CD4B,
TMEM107, NOP58, CYB5D2, RFESD, H2BC15, BLTP3A, CFAP210, CTC1, RPL21, EMX2, AD000671.6, CCDC134, MAGED4, RP1-169K13.3, UST, LRRC37A9P, C19orf81, CCDC28A-AS1, IP6K2, TMC5, HEMGN, H4C9, RPS2P45, PMS2P2, CEP83,
CSKMT, QRICH1, AC004386.4, GNL3, MFSD8, H2BC18, AC004980.7, KLHL35, RBM14-RBM4, ATRIP, BOLA1, AC008686.1, SUGP1, CDC5L, PROCA1, AL358852.1, EIF4A2, H4C16, P2RY12, NOP56, ING1, CYP2D7, USP43, GBP1P1, POU2F3,
H1-12P, CCNL1, SLU7, DDX39B, GCM1, ARHGAP11B, AGTR2, SCAND3, SOX1, H2BC8, NCF1B, METTL14, MTERF2, KCNMB2, RP11-644F5.15, IWS1, H2AC12, CHCHD3P3, SYCP3, RPL37AP1, YPEL5P3, RP11-339F13.2, GSTA7P, SETP7, ABHD17AP4,
RP5-874C20.8, DNAI7, SLC2A7, RP11-382N13.3, RNF126P1, SDR42E2, HBZP1, MIA-RAB4B, AC015922.5, ALDOB, TRBV30, COX7C, UGT1A9, RP11-435I10.5, KRT28, XXBAC-B33L19.15, CH17-39B16.2, RP11-613M5.1, IFITM5, RP11-638L3.4, RBM43P1, RPS3AP33, HNRNPCL4, RP11-795H16.2, HMGB3P2,
RP11-400G3.5, CGA, AC092066.6, SOWAHA, TM4SF4, CDPF1, DNAJC17, CALR3, HNRNPA1P12, PHOSPHO1, SUMO1P4, CREB3L3, NDUFS7, FAM110B, ZSCAN23, PKD2L1, CTD-2006C1.10, CXCL17, TTC33, SULT1C4, RP11-290H9.2, MEP1B, GRK1, UGT1A10, ZNF324B,
SLC16A14, KLLN, RP11-108O10.8, AP001258.5, C7orf33, NUDT4B, NUDT4P2, AC255093.1, DDX11L16, TRMT10A, EEF1E1-BLOC1S5, CCNB3, TRAF6, RFPL4AP6, CTD-2561J22.3, H2BP2, LRP2BP, RP11-727F15.14, CATIP, CSH1, TNFSF9, PGC, ING4, AC007906.1, RPL7P46,
RLN2, RP11-305B6.1, IL23A, H2BC21, AC083899.1, ARHGEF40, PHB2, HBZ, HAUS6P3, ENPP7, SLFN14, TULP1, ANKRD66, RETN, MSGN1, PCMTD1P7, RP5-994D16.12, DNAJB5P1, GFAP, PRSS57, RP1-261G23.4, RP11-589N15.1, CR1L, RP11-511I11.1, RP11-347H15.2,
LONRF2P2, TMCC1P1, SKIDA1, HMGB3P22, RP11-1K3.1, OR7E148P, AC006427.2, MARK3P3, TRGV10, PRPF3, RP11-540D14.8, EXOC5P1, CCNK, RP11-342F17.2, RP11-54F2.1, C20orf202, HNRNPA1P15, KRT17P1, H4C15, RP11-318A15.7, F9, SPP1, ZGPAT, CTD-2213F21.1, VN2R19P,
RP11-259P6.3, RP5-1132H15.3, SDR16C5, CH17-270A2.2, DUSP15, GSTA9P, CTD-2158P22.1, WDR38, FSCN1P1, RP11-578F21.2, WNT7A, SEPTIN7P3, GYPA, ANKRD34A, HNRNPA3P11, H3C10, TOP3BP1, AC010522.1, TAF1D, CHST8, CT55, POU3F1, TRAT1, FRMPD2B, H4C5,
GADD45B, CTD-2207L17.1, LIN37, RP11-453E17.4, ZNF566, H2AC17, FASLG, DPEP1, RP11-167N4.4, FKBP6, CYP2C8, AC091492.2, XXBAC-BPG248L24.12, CRH, EPHX3, RP5-875O13.7, POP4, RP11-567M21.3, CD80, RP11-628J14.1, HPCA, GBA3, CAPSL, LRRC36, RP11-564P9.1
